Organism: Homo sapiens
Source: ChEA3 tissue library, fibroblast
Content: genes co-expressed with the factor in samples of this tissue

Co-expressed genes (300):
MX1 OAS2 OAS3 ZNFX1 HLA-E OAS1 PARP10 HERC6 DDX60 TRIM25 EPSTI1 SLFN5 MX2 SAMD9L SAMHD1 LAMB2 TAP2 MEDAG NDRG1 CMPK2 APOL6 OPTN ADAMTS2 RNF213 IFI6
RABGAP1 THBS2 CREG1 DTX3L HSPG2 IFI44 OSMR XAF1 CSF1 PML FYN JAK1 TAP1 IFIH1 FBLN2 SHFL PDGFRB C1S IL1R1 VGLL3 C1R ERAP1 SAMD9 FSTL1 DHX58
LAMA4 LAMP1 SCARB2 CYBRD1 MXRA7 FBN1 CYP1B1 DSE TYMP ESYT2 SLC15A3 HELZ2 EVC COL8A1 ADM CNOT12 METRNL MYO1E PARP12 NUCB1 SNX9 ALPK2 FN1 APOL3 CALCOCO1
CERCAM IGFBP4 COL12A1 PTX3 EFEMP1 SLIT3 AHR CYTH3 PTPRM COL1A2 TRANK1 FOSL2 GNS NDST1 TMEM47 APOL1 IRF7 LOX IFI35 VSTM4 ITGAV CFB NBR1 C1RL LAMC1
CIMAP1B SASH1 MRC2 ATP8B2 LAP3 HEG1 TBC1D2B TMEM119 COL16A1 PAM CCDC80 ADAMTS5 TWIST2 PXDC1 HHIPL1 TRIM22 PARVA IFIT1 JDP2 CTSO HIF1A GRINA IFI27 HTRA1 EPDR1
NFE2L1 CMTR1 RIGI RHOQ TTC7A CALD1 GAS1 LRP1 COL3A1 SBNO2 PLPP3 DENND5A EXT2 VDR LMCD1 FMOD RECK SWAP70 DAB2 RAB23 PLSCR1 H6PD PLEKHA4 MPZL1 ZFAND3
SETD7 LY6E PLXND1 ITGBL1 FNDC3B RPS6KA2 ECM2 TDRD7 CEBPB TRIM8 KCTD11 CTSZ IFI16 VASN KCNK2 JCAD ADGRD1 MYO1D BMP2K ADAMTSL4 RNF11 ABL1 ATP10A EPAS1 MYOF
RAD23B MBTPS1 PARP14 ZBTB47 MYO1B STAT6 ITGA11 DCAF6 WIPF1 CTIF TNRC18 ZCCHC24 NAGLU SNX33 SRC AEBP1 AC138969.4 UNC93B1 PLSCR4 ALDH1L2 MXRA5 CD248 ATP11B NFASC RBCK1
SECTM1 TNS1 STK38 PLEKHM2 PEA15 SLC38A10 EPHX1 ANTXR1 FKBP9 C6orf89 MAN2B2 MMP2 CEMIP ARHGEF25 LRRC32 PLEKHO2 MEGF6 MAPKAPK2 CALHM5 NFIX ST6GALNAC6 ARHGEF2 PRRX1 LGALS9 PODN
CD99L2 SNX1 SVEP1 TIMP2 TMEM140 LRP10 SNX18 RXRA SERPING1 ADCY7 ATRN ZER1 SYNPO2 VEGFA IL13RA1 PGRMC2 POSTN ADAMTS10 KANK2 BMPER ADGRA2 CTDSP2 RP11-958N24.1 ADRA2A DAAM2
GREM1 ADAM12 P4HA1 ABCA2 HLA-F TMEM43 STC2 MFAP5 TOM1 CD68 ANGPTL2 EMILIN2 UBA7 CPQ PDE4DIP FNDC1 CTSF GBP1 HEXIM1 CD81 CDH11 TRAM1 NLRC5 DEPTOR CUEDC1
RSAD2 GBE1 MAN1A1 ARHGAP35 SEL1L LOXL1 SEMA3C ANO6 POFUT2 NATD1 PCGF5 LTBP2 SNX19 ISLR TBCEL CD151 KCND3 MBD2 ARHGAP21 DDX60L CHPF2 BST2 ELF1 CTDSP1 KIRREL1

Transcription factor: STAT1 (signal transducer and activator of transcription 1)
